# multiple congenital anomalies-hypotonia-seizures syndrome 4

Organism: Homo sapiens
Source: Rat Genome Database disease ontology annotations
Evidence codes: IAGP association of genotype and phenotype

A multiple congenital anomalies-hypotonia-seizures syndrome characterized by onset in the first months of life of refractory seizures and severe global developmental delay that has material basis in homozygous or compound heterozygous mutation in the PIGQ gene on chromosome 16p13.3.

Genes annotated directly (1):
- PIGQ (phosphatidylinositol glycan anchor biosynthesis class Q): IAGP from ClinVar; IAGP from OMIM; IAGP from ClinVar PMID:16199547; 3 more

Identifier: DOID:0112213
Synonyms: DEE77; developmental and epileptic encephalopathy 77; early infantile epileptic encephalopathy 77; EIEE77; glycosylphosphatidylinositol biosynthesis defect 19; GPIBD19
Parent terms: is a early infantile epileptic encephalopathy; is a autosomal recessive disease; is a multiple congenital anomalies-hypotonia-seizures syndrome; is a developmental and epileptic encephalopathy; is a Glycosylphosphatidylinositol Deficiency
